abnormal lacrimal bone morphology
Mus musculus, Mouse Genome Informatics, Mammalian Phenotype annotations of single-gene genotypes

any structural anomaly of the irregularly thin plate that forms part of the medial wall of the orbit behind the frontal process of the maxilla

Identifier: MP:0005271
Parent terms: is a abnormal viscerocranium morphology
Child terms with annotated genes: small lacrimal bone (1)

Genes whose perturbation gives this phenotype (1):
- Dlx5 (distal-less homeobox 5): Dlx5<tm1Jlr>/Dlx5<tm1Jlr> PMID:10433912
